skin morphogenesis
Homo sapiens, Gene Ontology annotations

The process in which the anatomical structures of the skin are generated and organized. The skin is the external membranous integument of an animal. In vertebrates the skin generally consists of two layers, an outer nonsensitive and nonvascular epidermis (cuticle or skarfskin) composed of cells which are constantly growing and multiplying in the deeper, and being thrown off in the superficial layers, as well as an inner, sensitive and vascular dermis (cutis, corium or true skin) composed mostly of connective tissue.

Identifier: GO:0043589
Parent terms: is a animal organ morphogenesis; part of skin development
Aspect: biological process
Evidence codes: IBA biological aspect of ancestor; IDA direct assay; IEA electronic annotation; IMP mutant phenotype; ISS sequence or structural similarity

Genes annotated directly (10):
- PSEN1 (presenilin 1): involved in, IEA
- ITGA6 (integrin subunit alpha 6): involved in, IMP PMID:23496044
- ERRFI1 (ERBB receptor feedback inhibitor 1): involved in, ISS; IEA
- COL1A1 (collagen type I alpha 1 chain): involved in, IMP PMID:17211858
- CDSN (corneodesmosin): involved in, IMP PMID:20691404; IMP PMID:26014679; IEA; IBA
- COL1A2 (collagen type I alpha 2 chain): involved in, IMP PMID:17211858
- AHDC1 (AT-hook DNA binding motif containing 1): involved in, IDA PMID:35585237; IEA
- ITGA2 (integrin subunit alpha 2): involved in, IEA
- ITGB4 (integrin subunit beta 4): involved in, IMP PMID:23496044
- VPS33B (VPS33B late endosome and lysosome associated): involved in, IMP PMID:28017832

Shown not to apply (1):
- ABCA12 (ATP binding cassette subfamily A member 12): involved in, ISS
